Organism: Mus musculus
Source: Mouse Genome Informatics, Mammalian Phenotype annotations of single-gene genotypes

Genes whose perturbation gives this phenotype (115):
- Acvrl1 (activin A receptor, type II-like 1): Acvrl1<tm1Dgen>/Acvrl1<tm1Dgen> PMID:22783020
- Adam10 (a disintegrin and metallopeptidase domain 10): Adam10<tm1Psa>/Adam10<tm1Psa> PMID:12354787
- Adm (adrenomedullin): Adm<tm1Unc>/Adm<tm1Unc> PMID:11149956
- Ago2 (argonaute RISC catalytic subunit 2): Ago2<tm1Ghan>/Ago2<tm1Ghan> PMID:15284456
- Alg10 (ALG10 alpha-1,2-glucosyltransferase): Alg10b<tm1.1(KOMP)Vlcg>/Alg10b<tm1.1(KOMP)Vlcg>
- Angptl6 (angiopoietin-like 6): Angptl6<tm1Yo>/Angptl6<tm1Yo> PMID:15778720
- Apela (apelin receptor early endogenous ligand): Apela<tm1.2Brre>/Apela<tm1.2Brre> PMID:28663440
- Apex1 (apurinic/apyrimidinic endonuclease 1): Apex1<tm1Djc>/Apex1<tm1Djc> PMID:9806499
- Arid1a (AT-rich interaction domain 1A): Arid1a<m1Mag>/Arid1a<m1Mag> PMID:23129809
- Arl8b (ADP-ribosylation factor-like 8B): Arl8b<Gt(AK0793)Wtsi>/Arl8b<Gt(AK0793)Wtsi> PMID:28827407
- Arnt (aryl hydrocarbon receptor nuclear translocator): Arnt<tm1Mcs>/Arnt<tm1Mcs> PMID:9121557
- Atp1b1 (ATPase, Na+/K+ transporting, beta 1 polypeptide): Atp1b1<em1(IMPC)Mbp>/Atp1b1<em1(IMPC)Mbp>
- Atp7a (ATPase, copper transporting, alpha polypeptide): Atp7a<Mo-Tohm>/Y PMID:16338116
- Bap1 (Brca1 associated protein 1): Bap1<tm1a(EUCOMM)Hmgu>/Bap1<tm1a(EUCOMM)Hmgu> PMID:29539633
- Bcas3 (BCAS3 microtubule associated cell migration factor): Bcas3<tm1.1Msin>/Bcas3<tm1.1Msin> PMID:29618843
- Bld (blind): Bld/Bld PMID:448262
- Bmp4 (bone morphogenetic protein 4): Bmp4<tm1Blh>/Bmp4<tm1Blh> PMID:7657163
- Brca2 (breast cancer 2, early onset): Brca2<tm1Arge>/Brca2<tm1Arge> PMID:9171368
- Ccnf (cyclin F): Ccnf<tm1.1Sje>/Ccnf<tm1.1Sje> PMID:14993286
- Cdh2 (cadherin 2): Cdh2<tm1Hyn>/Cdh2<tm1Hyn> PMID:9015265
- Chm (CHM Rab escort protein): Chm<tm1Jvdh>/Chm<+> PMID:15242790; Chm<tm1Jvdh>/Y PMID:15242790
- Col5a1 (collagen, type V, alpha 1): Col5a1<tm1Rjw>/Col5a1<tm1Rjw> PMID:15383546
- Crb2 (crumbs family member 2): Crb2<tm1a(KOMP)Wtsi>/Crb2<tm1a(KOMP)Wtsi> PMID:29539633
- Ctsl (cathepsin L): Ctsl<tm1Cptr>/Ctsl<tm1Cptr> PMID:25222295
- Cul4b (cullin 4B): Cul4b<tm1.1Yxg>/Cul4b<+> PMID:22606329
- Dennd4c (DENN domain containing 4C): Dennd4c<tm1b(EUCOMM)Wtsi>/Dennd4c<tm1b(EUCOMM)Wtsi> PMID:29539633
- Dll4 (delta like canonical Notch ligand 4): Dll4<tm1Nwg>/Dll4<+> PMID:15520367
- Dnajc8 (DnaJ heat shock protein family (Hsp40) member C8): Dnajc8<tm1b(KOMP)Wtsi>/Dnajc8<tm1b(KOMP)Wtsi> PMID:29539633
- Eng (endoglin): Eng<em1(IMPC)Mbp>/Eng<em1(IMPC)Mbp>
- Etv6 (ets variant 6): Etv6<tm1Sho>/Etv6<tm1Sho> PMID:9250681
- F2 (coagulation factor II): F2<tm1Sjd>/F2<tm1Sjd> PMID:9636195
- F5 (coagulation factor V): F5<tm1Dgi>/F5<tm1Dgi> PMID:8900278
- Faf2 (Fas associated factor family member 2): Faf2<em1(IMPC)Mbp>/Faf2<em1(IMPC)Mbp>
- Fgfr1 (fibroblast growth factor receptor 1): Fgfr1<tm1Jrt>/Fgfr1<tm1Jrt> PMID:8001822
- Fgg (fibrinogen gamma chain): Fgg<tm1Fjc>/Fgg<tm1Fjc> PMID:11891199
- Fn1 (fibronectin 1): Fn1<tm1Hyn>/Fn1<tm1Hyn> PMID:8306876; Fn1<tm2Hyn>/Fn1<tm2Hyn> PMID:8906418; Fn1<tm3Hyn>/Fn1<tm3Hyn> PMID:8906418; 1 more
- Fosl1 (fos-like antigen 1): Fosl1<tm1Wag>/Fosl1<tm1Wag> PMID:11044407
- Foxf1 (forkhead box F1): Foxf1<tm1Pca>/Foxf1<tm1Pca> PMID:11124112; Foxf1<tm1Pca>/Foxf1<tm1Pca> PMID:17881493
- Foxo1 (forkhead box O1): Foxo1<tm1Tf>/Foxo1<tm1Tf> PMID:15184386
- Fzd5 (frizzled class receptor 5): Fzd5<tm1Mmt>/Fzd5<tm1Mmt> PMID:11092808
- Gata4 (GATA binding protein 4): Gata4<tm1Jml>/Gata4<tm1Jml> PMID:9136932
- Glmn (glomulin, FKBP associated protein): Glmn<em1(IMPC)Bay>/Glmn<em1(IMPC)Bay>
- Gna13 (guanine nucleotide binding protein, alpha 13): Gna13<tm1b(KOMP)Wtsi>/Gna13<tm1b(KOMP)Wtsi>
- Got2 (glutamatic-oxaloacetic transaminase 2, mitochondrial): Got2<em1(IMPC)Mbp>/Got2<em1(IMPC)Mbp>
- Gxylt1 (glucoside xylosyltransferase 1): Gxylt1<em1(IMPC)Bay>/Gxylt1<em1(IMPC)Bay>
- Hand1 (heart and neural crest derivatives expressed 1): Hand1<tm1Jcc>/Hand1<tm1Jcc> PMID:9500551; Hand1<tm2(Hand1)Abfi>/Hand1<tm2(Hand1)Abfi> PMID:20737509
- Has2 (hyaluronan synthase 2): Has2<tm1Jam>/Has2<tm1Jam> PMID:10930438
- Hsd17b12 (hydroxysteroid (17-beta) dehydrogenase 12): Hsd17b12<Gt(A030E06)Wrst>/Hsd17b12<Gt(A030E06)Wrst> PMID:20130115
- Hus1 (HUS1 checkpoint clamp component): Hus1<tm1Led>/Hus1<tm1Led> PMID:10921903
- Ift52 (intraflagellar transport 52): Ift52<em1(IMPC)Bay>/Ift52<em1(IMPC)Bay>
- Ihh (Indian hedgehog): Ihh<tm1Amc>/Ihh<tm1Amc> PMID:17881493
- Isyna1 (myo-inositol 1-phosphate synthase A1): Isyna1<em1(IMPC)Bay>/Isyna1<em1(IMPC)Bay>
- Itgb8 (integrin beta 8): Itgb8<tm1Lfr>/Itgb8<tm1Lfr> PMID:12050137
- Kdm8 (lysine (K)-specific demethylase 8): Kdm8<tm1.2Tasu>/Kdm8<tm1.2Tasu> PMID:22241836
- Klf6 (Kruppel-like transcription factor 6): Klf6<tm1Fdmn>/Klf6<tm1Fdmn> PMID:16234353
- Knk: Knk/Knk PMID:19877283
- Krit1 (KRIT1, ankyrin repeat containing): Krit1<tm1Dmar>/Krit1<tm1Dmar> PMID:14993192
- Ldb1 (LIM domain binding 1): Ldb1<tm1Lmgd>/Ldb1<tm1Lmgd> PMID:12490556; Ldb1<tm1.1Gsv>/Ldb1<tm1.1Gsv> PMID:23390196
- Lefty2 (left-right determination factor 2): Lefty2<tm1Hmd>/Lefty2<tm1Hmd> PMID:10518210
- Mecr (mitochondrial trans-2-enoyl-CoA reductase): Mecr<tm1a(EUCOMM)Wtsi>/Mecr<tm1a(EUCOMM)Wtsi> PMID:28369354
- Mib1 (MIB E3 ubiquitin protein ligase 1): Mib1<tm1Kong>/Mib1<tm1Kong> PMID:16000382
- Mrtfb (myocardin related transcription factor B): Mrtfb<Gt(RRJ478)Byg>/Mrtfb<Gt(RRJ478)Byg> PMID:17183527
- Mtap (methylthioadenosine phosphorylase): Mtap<em1(IMPC)Mbp>/Mtap<em1(IMPC)Mbp>
- Myc (Myc proto-oncogene, bHLH transcription factor): Myc<tm1Jlc>/Myc<tm1Jlc> PMID:12368264
- Myl7 (myosin, light polypeptide 7, regulatory): Myl7<tm1(cre)Krc>/Myl7<tm1(cre)Krc> PMID:14573518
- Ndufs7 (NADH:ubiquinone oxidoreductase core subunit S7): Ndufs7<tm1b(EUCOMM)Hmgu>/Ndufs7<tm1b(EUCOMM)Hmgu>
- Nkapd1 (NKAP domain containing 1): Nkapd1<em1(IMPC)Mbp>/Nkapd1<+>
- Nkx2-5 (NK2 homeobox 5): Nkx2-5<tm1Siz>/Nkx2-5<tm1Siz> PMID:10021345
- Nog (noggin): Nog<em1(IMPC)Mbp>/Nog<em1(IMPC)Mbp>
- Nr6a1 (nuclear receptor subfamily 6, group A, member 1): Nr6a1<tm1b(EUCOMM)Wtsi>/Nr6a1<tm1b(EUCOMM)Wtsi>
- Nsmce2 (NSE2/MMS21 homolog, SMC5-SMC6 complex SUMO ligase): Nsmce2<em1(IMPC)Bay>/Nsmce2<em1(IMPC)Bay>
- Opa1 (OPA1, mitochondrial dynamin like GTPase): Opa1<em1(IMPC)Bay>/Opa1<em1(IMPC)Bay>
- Otx2 (orthodenticle homeobox 2): Otx2<tm1Sla>/Otx2<tm1Sla> PMID:8565836
- Pagr1a (PAXIP1 associated glutamate rich protein 1A): Pagr1a<tm1Kaig>/Pagr1a<tm1Kaig> PMID:24633704
- Pak4 (p21 (RAC1) activated kinase 4): Pak4<tm1Amin>/Pak4<tm1Amin> PMID:19464366
- Pgap2 (post-GPI attachment to proteins 2): Pgap2<tm1b(EUCOMM)Wtsi>/Pgap2<tm1b(EUCOMM)Wtsi> PMID:29539633
- Phgdh (3-phosphoglycerate dehydrogenase): Phgdh<tm1b(KOMP)Wtsi>/Phgdh<tm1b(KOMP)Wtsi>
- Piga (phosphatidylinositol glycan anchor biosynthesis, class A): Piga<tm1.1Tak>/Y PMID:10092065
- Pigl (phosphatidylinositol glycan anchor biosynthesis, class L): Pigl<tm1b(KOMP)Wtsi>/Pigl<tm1b(KOMP)Wtsi> PMID:29539633
- Pigq (phosphatidylinositol glycan anchor biosynthesis, class Q): Pigq<tm2b(EUCOMM)Wtsi>/Pigq<tm2b(EUCOMM)Wtsi>
- Pnpla6 (patatin-like phospholipase domain containing 6): Pnpla6<tm1Mos>/Pnpla6<tm1Mos> PMID:14749382
- Ppp3r1 (protein phosphatase 3, regulatory subunit B, alpha isoform (calcineurin B, type I)): Ppp3r1<tm2.1Grc>/Ppp3r1<tm2.1Grc> PMID:15030770
- Psmg1 (proteasome (prosome, macropain) assembly chaperone 1): Psmg1<tm1b(KOMP)Wtsi>/Psmg1<+>
- Ptbp1 (polypyrimidine tract binding protein 1): Ptbp1<tm1Msol>/Ptbp1<tm1Msol> PMID:21423341
- Ptpn11 (protein tyrosine phosphatase, non-receptor type 11): Ptpn11<tm1Paw>/Ptpn11<tm1Paw> PMID:9171349
- Qki (quaking, KH domain containing RNA binding): Qki<qk-k2>/Qki<qk-k2> PMID:16470614
- Rad9a (RAD9 checkpoint clamp component A): Rad9a<tm1.1(KOMP)Wtsi>/Rad9a<tm1.1(KOMP)Wtsi>
- Rb1cc1 (RB1-inducible coiled-coil 1): Rb1cc1<em1(IMPC)Mbp>/Rb1cc1<em1(IMPC)Mbp>
- Rev3l (REV3 like, DNA directed polymerase zeta catalytic subunit): Rev3l<tm1Rwd>/Rev3l<tm1Rwd> PMID:11050392
- S1pr1 (sphingosine-1-phosphate receptor 1): S1pr1<tm1Rlp>/S1pr1<tm1Rlp> PMID:11032855
- Sec23a (SEC23 homolog A, COPII coat complex component): Sec23a<Gt(RRE297)Byg>/Sec23a<Gt(RRE297)Byg> PMID:26494538
- Sec24b (SEC24 homolog B, COPII coat complex component): Sec24b<krb>/Sec24b<krb> PMID:20215345
- Setd2 (SET domain containing 2): Setd2<tm1Zhch>/Setd2<tm1Zhch> PMID:20133625
- Setd5 (SET domain containing 5): Setd5<tm1a(EUCOMM)Wtsi>/Setd5<tm1a(EUCOMM)Wtsi> PMID:29539633
- Slc8a1 (solute carrier family 8 (sodium/calcium exchanger), member 1): Slc8a1<tm1Hssh>/Slc8a1<tm1Hssh> PMID:12754417; Slc8a1<tm1Sjc>/Slc8a1<tm1Sjc> PMID:11344090
- Smad5 (SMAD family member 5): Smad5<tm1.1Huy>/Smad5<tm1.1Huy> PMID:14502571
- Sptan1 (spectrin alpha, non-erythrocytic 1): Sptan1<em1(IMPC)Mbp>/Sptan1<em1(IMPC)Mbp>
- Stk11 (serine/threonine kinase 11): Stk11<tm1Tpm>/Stk11<tm1Tpm> PMID:11509733; Stk11<tm2.1Tpm>/Stk11<tm2.1Tpm> PMID:11509733
- Supt20 (SPT20 SAGA complex component): Supt20<Gt(RRK304)Byg>/Supt20<Gt(RRK304)Byg> PMID:16751104
- Tbx20 (T-box 20): Tbx20<em1(IMPC)Mbp>/Tbx20<em1(IMPC)Mbp>
- Tfpi (tissue factor pathway inhibitor): Tfpi<tm1Gjb>/Tfpi<tm1Gjb> PMID:9819035
- Tgfb1 (transforming growth factor, beta 1): Tgfb1<tm1Jmu>/Tgfb1<tm1Jmu> PMID:17353357
- Tgfbr1 (transforming growth factor, beta receptor I): Tgfbr1<tm1Karl>/Tgfbr1<tm1Karl> PMID:11285230
- Tjp1 (tight junction protein 1): Tjp1<tm1Sats>/Tjp1<tm1Sats> PMID:18353970
- Tmem100 (transmembrane protein 100): Tmem100<tm1.1Ysai>/Tmem100<tm1.1Ysai> PMID:22783020
- Tsix (X (inactive)-specific transcript, opposite strand): Tsix<tm1Enl>/? PMID:11262229
- Txnrd1 (thioredoxin reductase 1): Txnrd1<tm1.1Marc>/Txnrd1<tm1.1Marc> PMID:15713651
- Ubp1 (upstream binding protein 1): Ubp1<tm1Jmc>/Ubp1<tm1Jmc> PMID:15282311
- Ubr5 (ubiquitin protein ligase E3 component n-recognin 5): Ubr5<tm1Ckww>/Ubr5<tm1Ckww> PMID:15282321
- Uggt1 (UDP-glucose glycoprotein glucosyltransferase 1): Uggt1<em1(IMPC)Mbp>/Uggt1<em1(IMPC)Mbp>
- Uqcc3 (ubiquinol-cytochrome c reductase complex assembly factor 3): Uqcc3<em1(IMPC)Bay>/Uqcc3<em1(IMPC)Bay>
- Vcan (versican): Vcan<em2(IMPC)Mbp>/Vcan<em2(IMPC)Mbp>
- Vps54 (VPS54 GARP complex subunit): Vps54<em1(IMPC)Bay>/Vps54<+>
- Wnk1 (WNK lysine deficient protein kinase 1): Wnk1<Gt(OST38262)Lex>/Wnk1<Gt(OST38262)Lex> PMID:19644017
- Yap1 (yes-associated protein 1): Yap1<tm1Smil>/Yap1<tm1Smil> PMID:16354681

Further genes annotated to more specific terms (117):
- Adar (adenosine deaminase, RNA-specific)
- Ankrd17 (ankyrin repeat domain 17)
- Aph1a (aph1 homolog A, gamma secretase subunit)
- Apob (apolipoprotein B)
- Arap3 (ArfGAP with RhoGAP domain, ankyrin repeat and PH domain 3)
- Arid3a (AT-rich interaction domain 3A)
- Asb2 (ankyrin repeat and SOCS box-containing 2)
- Bcl9l (B cell CLL/lymphoma 9-like)
- Casp8 (caspase 8)
- Cbfb (core binding factor beta)
- Ccm2 (cerebral cavernous malformation 2)
- Cd2bp2 (CD2 cytoplasmic tail binding protein 2)
- Cdh1 (cadherin 1)
- Cdh5 (cadherin 5)
- Chchd1 (coiled-coil-helix-coiled-coil-helix domain containing 1)
- Crebbp (CREB binding protein)
- Cripto (cripto, EGF-CFC family member)
- Csk (c-src tyrosine kinase)
- Dlc1 (deleted in liver cancer 1)
- Dnmt1 (DNA methyltransferase 1)
- Dnmt3l (DNA methyltransferase 3-like)
- Egln1 (egl-9 family hypoxia-inducible factor 1)
- Elavl1 (ELAV like RNA binding protein 1)
- Elp1 (elongator complex protein 1)
- Enpp2 (ectonucleotide pyrophosphatase/phosphodiesterase 2)
- Epb41l5 (erythrocyte membrane protein band 4.1 like 5)
- Epor (erythropoietin receptor)
- Erf (Ets2 repressor factor)
- Etv2 (ets variant 2)
- Exoc4 (exocyst complex component 4)
- F3 (coagulation factor III, tissue factor)
- Fbxw7 (F-box and WD-40 domain protein 7)
- Fbxw7as1 (F-box and WD-40 domain protein 7 antisense transcript 1)
- Fli1 (Fli1 proto-oncogene, ETS transcription factor)
- Flt1 (FMS-like tyrosine kinase 1)
- Flt4 (FMS-like tyrosine kinase 4)
- Furin (furin, paired basic amino acid cleaving enzyme)
- Gata1 (GATA binding protein 1)
- Gata2 (GATA binding protein 2)
- Gtf2ird1 (general transcription factor II I repeat domain-containing 1)
- Hacd2 (3-hydroxyacyl-CoA dehydratase 2)
- Hif1a (hypoxia inducible factor 1, alpha subunit)
- Hnf4a (hepatic nuclear factor 4, alpha)
- Hsd17b7 (hydroxysteroid (17-beta) dehydrogenase 7)
- Jag1 (jagged 1)
- Kat7 (K(lysine) acetyltransferase 7)
- Kdm6a (lysine (K)-specific demethylase 6A)
- Kdr (kinase insert domain protein receptor)
- Klf2 (Kruppel-like transcription factor 2 (lung))
- Lamc1 (laminin, gamma 1)
- Lemd2 (LEM domain containing 2)
- Lemd3 (LEM domain containing 3)
- Lipt2 (lipoyl(octanoyl) transferase 2 (putative))
- Lmo2 (LIM domain only 2)
- Ly6e (lymphocyte antigen 6 family member E)
- Map2k1 (mitogen-activated protein kinase kinase 1)
- Mapk14 (mitogen-activated protein kinase 14)
- Mapk7 (mitogen-activated protein kinase 7)
- Mecom (MDS1 and EVI1 complex locus)
- Med1 (mediator complex subunit 1)
- Med16 (mediator complex subunit 16)
- Mthfd2 (methylenetetrahydrofolate dehydrogenase (NAD+ dependent), methenyltetrahydrofolate cyclohydrolase)
- Mttp (microsomal triglyceride transfer protein)
- Mycn (Mycn proto-oncogene, bHLH transcription factor)
- Myh9 (myosin, heavy polypeptide 9, non-muscle)
- Myo18a (myosin XVIIIA)
- Myocd (myocardin)
- Nodal (nodal growth differentiation factor)
- Notch1 (notch 1)
- Npm1 (nucleophosmin 1)
- Nrp1 (neuropilin 1)
- Nsdhl (NAD(P) dependent steroid dehydrogenase-like)
- Paxip1 (PAX interacting (with transcription-activation domain) protein 1)
- Piezo1 (piezo-type mechanosensitive ion channel component 1)
- Pik3ca (phosphatidylinositol-4,5-bisphosphate 3-kinase catalytic subunit alpha)
- Pkn2 (protein kinase N2)
- Plcg1 (phospholipase C, gamma 1)
- Plpp3 (phospholipid phosphatase 3)
- Prdm15 (PR domain containing 15)
- Prkar1a (protein kinase, cAMP dependent regulatory, type I, alpha)
- Psph (phosphoserine phosphatase)
- Ptk2 (PTK2 protein tyrosine kinase 2)
- Ptprb (protein tyrosine phosphatase receptor type B)
- Rapgef2 (Rap guanine nucleotide exchange factor (GEF) 2)
- Rasa1 (RAS p21 protein activator 1)
- Rb1 (RB transcriptional corepressor 1)
- Rnf7 (ring finger protein 7)
- Rnh1 (ribonuclease/angiogenin inhibitor 1)
- Romo1 (reactive oxygen species modulator 1)
- Rspo3 (R-spondin 3)
- Samd1 (sterile alpha motif domain containing 1)
- Sass6 (SAS-6 centriolar assembly protein)
- Scrib (scribbled planar cell polarity)
- Shc1 (src homology 2 domain-containing transforming protein C1)
- Slc25a19 (solute carrier family 25 (mitochondrial thiamine pyrophosphate carrier), member 19)
- Sos1 (SOS Ras/Rac guanine nucleotide exchange factor 1)
- St14 (suppression of tumorigenicity 14 (colon carcinoma))
- Sufu (SUFU negative regulator of hedgehog signaling)
- Tal1 (T cell acute lymphocytic leukemia 1)
- Tbx3 (T-box 3)
- Tbx4 (T-box 4)
- Tead1 (TEA domain family member 1)
- Tet1 (tet methylcytosine dioxygenase 1)
- Tfdp1 (transcription factor Dp 1)
- Tgfbr2 (transforming growth factor, beta receptor II)
- Tmod1 (tropomodulin 1)
- Tnrc6a (trinucleotide repeat containing 6a)
- Tonsl (tonsoku-like, DNA repair protein)
- Ubr4 (ubiquitin protein ligase E3 component n-recognin 4)
- Vegfa (vascular endothelial growth factor A)
- Wasf2 (WASP family, member 2)
- Wnt3 (WNT family member 3)
- Zfat (zinc finger and AT hook domain containing)
- Zfp36l1 (zinc finger protein 36, C3H type-like 1)
- Zfp568 (zinc finger protein 568)
- Zfpm1 (zinc finger protein, multitype 1)
- Zmiz1 (zinc finger, MIZ-type containing 1)

Phenotype: abnormal visceral yolk sac morphology
any structural anomaly of the extraembryonic tissue membrane, formed from the visceral endoderm and the extraembryonic mesoderm, which is located ventral to the embryonic disc and is connected to the presumptive midgut of the embryo; the yolk that it contains is the site of embryonic hematopoiesis and vitelline circulation is involved in early embryonic circulation; it is the origin of the primordial germ cells
Identifier: MP:0001718
Synonyms: abnormal secondary yolk sac morphology; abnormal umbilical vesicle morphology; abnormal vitelline sac morphology
Parent terms: is a abnormal extraembryonic tissue morphology
Child terms with annotated genes: pale yolk sac (109); disorganized yolk sac vascular plexus (22); excessive folding of visceral yolk sac (17); absent visceral yolk sac (4); small visceral yolk sac (9); abnormal visceral yolk sac endoderm morphology (11); abnormal visceral yolk sac mesenchyme morphology (36)
